Organism: Homo sapiens
Source: DisGeNET, all sources
Class: Disease or Syndrome

Score below 0.1, mostly text-mined (7):
- MIP (major intrinsic protein of lens fiber)
- ACTB (actin beta)
- EEF1A1 (eukaryotic translation elongation factor 1 alpha 1)
- MBL2 (mannose binding lectin 2)
- SUMF2 (sulfatase modifying factor 2)
- AWAT2 (acyl-CoA wax alcohol acyltransferase 2)
- PIKFYVE (phosphoinositide kinase, FYVE-type zinc finger containing)

Disease: Legionellosis
UMLS: C0023240
